# Keratinocytes, Skin

Organism: Mus musculus
Source: singleCellBase
Tissue: Skin

Markers, PMID 30595533 (2):
Krt14, Krt10

Papers: Single-Cell Analysis Reveals a Hair Follicle Dermal Niche Molecular Differentiation Trajectory that Begins Prior to Morphogenesis
